insulin-responsive compartment
Homo sapiens, Harmonizome dataset GO Cellular Component Annotations

A small membrane-bounded vesicle that releases its contents by exocytosis in response to insulin stimulation; the contents are enriched in GLUT4, IRAP and VAMP2. (Gene Ontology, GO_0032593)

Link: http://amigo.geneontology.org/amigo/term/GO:0032593
Set type: cellular component
Association: gene-cellular component associations from curated gene annotations
Measurement: association by literature curation

Genes (8):
RAB4A, RAB12, DENND4C, RAB13, RAB10, MYO5A, SLC2A4, RAB4B
